Organism: Canis lupus familiaris
Source: Gene Ontology annotations
Aspect: molecular function
Evidence codes: IEA electronic annotation

Genes annotated directly (2):
- PPIP5K1 (diphosphoinositol pentakisphosphate kinase 1): enables, IEA
- PPIP5K2 (diphosphoinositol pentakisphosphate kinase 2): enables, IEA

GO term: 5-diphosphoinositol pentakisphosphate 1-kinase activity
Catalysis of the reaction: ATP + 1D-myo-inositol 5-diphosphate pentakisphosphate = ADP + 1D-myo-inositol bisdiphosphate tetrakisphosphate.
Identifier: GO:0033857
Parent terms: is a diphosphoinositol pentakisphosphate kinase activity
